# NFKBIA (NFKB inhibitor alpha)

Organism: Homo sapiens
Source: GTRD 20.06
Method: at least one ChIP-seq meta-cluster of the factor in the promoter, -1000 to +100 bp from the transcription start site

Bound genes (1577):
AC002101.1, ENSG00000232273, CYP2F1, CLCNKB, TOPAZ1, LARP1, HERC2, SFT2D1, AC122138.1, MKRN3, NXN, IL40, HDGFL1, AC079174.1, FTH1P22, RPL23AP89, LOC102723566, PINK1, ENSG00000256704, PI16, ENSG00000224604, PPM1L, ENSG00000257611, AMPD2, HSPG2,
ENSG00000268957, MPP3, AC099681.3, LMNB2, TAF4, SNX29, LIN37, SLC12A7, LINC01104, CTSB, ID2-AS1, DDX27, KCTD6, AC015468.3, PCIF1, SLC39A13-AS1, VEPH1, ENSG00000225746, GABBR2, POLE, TCF25, LINC02532, CHD3, ANO10, DBN1,
ATP4A, DLGAP2, RAB11FIP5, LOC110467523, LINC00454, GRASLND, NOL4L-DT, GTF3C2, MEGF11, ENSG00000279756, ENAH, PIEZO1-AS1, BCAN, WDR25, RNF6, MYMK, ENSG00000254812, SUSD4, AL645608.5, ENSG00000273331, ENSG00000272927, KIRREL3, SSU72, PYROXD2, P4HA1,
ENSG00000224653, CADM4, LHFPL2, GNAS, PPP1R37, ENSG00000282728, AKIRIN2, SNRK, PDLIM4, WASL-DT, RNA5SP19, RDH13, ADCY5, BNIP3P1, GLIS3, ATM, SCYL1, USP38-DT, DDX51, AC011466.3, KMT2E, NAGS, DOK7, EPHB3, CAMK2G,
ZBP1, C10orf95-AS1, ENSG00000250316, DBNDD1, C9orf78, AC007637.1, CAMK2B, ENSG00000268173, PRKCZ, MAGEL2, RTF2, TRA2A, HDAC7, ZNF558, GPR108, PNPLA7, GPRC5A, OR7E94P, CNDP2, AC018558.1, OR3B1P, NIPAL3, VGLL3, MICALL1, APOLTP,
TTTY14, MIR589, ENSG00000257894, BICD1P1, ENSG00000231170, NT5DC2, TNFRSF8, JUP, AC004257.1, MYO15B, ERICH1, SLC41A3, SNORD115-16, MIR6072, DHRS1, COL19A1, EXOC7, ENSG00000280097, NUDT19P4, PPP5C, PLEC, ENSG00000225693, AC010913.1, ANKRD26P4, PPP1R16B,
MIR6807, SPACA1, UVSSA, ATXN2L, FAM99B, SPATA20, UNC13A, SCUBE2, ENSG00000214009, CHL1, CATSPER2, PC, ENSG00000225282, MFSD12, ERGIC3, DPY19L2P4, ENSG00000197214, TIMM44, ENSG00000279835, LCNL1, AC131934.1, TBC1D10C, ESYT1, SMOX, GPSM1,
AC245884.8, C11orf21, PBK, KCNC1, DRC8, RAD50, BRF1, ARHGEF39, CPNE2, ENSG00000226981, PDE1B, EBF4, TSPOAP1, ARHGEF11, SSH3, ENSG00000232702, FGFR1, MROH1, PSD, SERPINH1, MGRN1, WDR90, CRMP1, ACTG1P16, AC027682.6,
BORCS8, ENSG00000243995, NEK2-DT, ECHDC2, SMIM45, ENSG00000248949, AC023034.1, ENSG00000271462, LOC100422263, TAOK2, TTYH2, ALOX5, MIR4291, AC023813.1, LINC01266, AC123912.1, MAPK8, ENSG00000205414, JPH3, ABCC5, LINC02766, CAPN5, ANKRD30BL, TFAP2E-AS1, PICK1,
AC004528.2, NXF1, GPR139, OFD1, IGSF22, NSD1, ENSG00000278964, KIF18B, ENSG00000233313, DNAAF5, DAO, ENSG00000280312, B4GALT7, PSTPIP1, NLRX1, ENSG00000220884, AC138028.3, SMIM47, SLC9D1, ST6GALNAC1, RARRES2P9, B4GALNT4, GAPDHP58, PPP2R5C, ENSG00000274874,
LOC644909, TASOR, SFRP5, ENSG00000238138, LENG8, AOC4P, ENSG00000270317, SCART1, IFT46, ENSG00000213149, MYO1H, KEAP1, AC148477.2, OAS3, RETSAT, CORO1B, DNAJC4, CARTPT, RBFOX3, CLN8, SSTR5, KCNQ3, ENSG00000255909, ENSG00000265008, PRKCZ-AS1,
ENSG00000186301, VSIG10, RNU6-1105P, GSG1L2, MT1G, PYY, AEN, SIDT2, CYP4F11, LOXL2, LOC400026, PRKAR1B-AS2, ENSG00000227487, ENSG00000220204, TCF4, SIL1, FOXP2, ZIC4, MBD3L1, ENSG00000268751, FFAR4, PRCD, NRAS, ARHGAP23, CYP24A1,
ENSG00000269037, AL929236.1, KLHL7, SIGLEC6, TTC6, CUL9, ARPIN-AP3S2, AL772202.1, FGFR3P3, UPB1, AQP5, ACP7, CD82, ENSG00000256151, TOLLIP, ENSG00000244717, PPIL6, RNU6-797P, TTC41P, NXPH3, RYR3, FAM3B, KRT18, GALNT10, TRIM25,
EFEMP2, AP003071.4, IGHJ3P, TLCD3A, SECTM1, CSK, FBLIM1, CTBP1, ENSG00000233885, DNALI1, GIT1, AGPAT4, AC021087.4, AC002472.1, AC012513.1, ENSG00000224713, LEFTY1, HSPB8, ENSG00000267385, MMACHC, CDC20-DT, KCNIP4, PRR5, KIF1A, ENSG00000271810,
PLK2, ADSS1, CCAR2, AOPEP, GRK1, MAN1A2, CLSTN3, PGAP6, CES3, ENSG00000260341, MATR3, GLI2, GRM1, PPP1R9A, CSMD1, B4GALNT3, BANP, NPC1L1, MMP2, ASTN2-AS1, AL359237.1, PRKAB1-AS1, EMC10, MROH7, ENSG00000279908,
ENY2, GTF2IRD1, DNM1, RPLP2, NBPF1, EBF2, TP53I11, ENSG00000235386, DGKG, DSE, KISS1, ATP5MFP1, CRACD, HCG22, MTND4P12, SLC25A10, MIR6783, JDP2, PRSS48, TRPV1, SPTAN1, LINC-PINT, GPER1, TMEM213, AC020656.2,
TMEM175, PPP1R13B, DSCC1, DLD, MCHR2-AS1, CYKILR, PKM, ENSG00000269622, ENSG00000251591, PHLDB1, ARHGAP44, BACE1, CTU2, MAPK10, PDK4, YIF1B, LOC101928782, ESRRB, EXOSC8P1, PLPP4, AC104002.3, HMGN1P32, MIR33A, ACSL6, CXXC1,
ACYP2, ITGA7, NKAIN4, DYNC2I1, SPTBN2, KLHDC8B, TTLL10, NFE2L1, DDC, ENSG00000283332, ENSG00000228393, PPFIA4, CYP4F2, FTMT, NR5A1, ENSG00000248795, AC005726.2, TBX10, ANTKMT, CIRBP, LINC00904, ARHGAP42, TXNRD2, UNC13D, FAM107B,
ENSG00000244286, EXTL1, ENSG00000232044, CLPTM1, ENSG00000283023, ENSG00000196593, LINC03021, CCER2, ECH1, ENSG00000262920, PRDM13, ANKRD6, ENSG00000239569, KRT18P61, ASTN2, MIR6891, ZNF331, RPL15P18, NPAT, GNMT, MCF2L, TFAP2C, PLXND1, ELOBP4, MGAT4B,
SRSF2, CLPSL1, MIR4695, ENSG00000275540, ENSG00000228957, TUBB6P1, GALNT9, ENSG00000254140, COPG1, MAGOH-DT, MAPK4, ENSG00000253410, SNAP47, ENSG00000224677, BMF, ENSG00000260908, AL121894.2, CDH16, SMAD9, SFRP4, AC126177.3, ENSG00000230097, IGHD4-23, FRG2KP, SCAT1,
ENSG00000261197, APP, RASGRP2, AC010536.3, SNHG32, KCNAB2, HTR5BP, SCGB2A1, MLYCD, ENSG00000273933, PTPN23, ENSG00000269848, LEFTY3P, RPL23AP65, ZDHHC11B, ENSG00000248977, PHF24, RGS3, ALPL, KCP, AC015912.3, MYO15A, TMEM179, TLE2, VPS4A,
CSDC2, PLK5, HOXB3, GCDH, PTPN13, AC118755.2, TRIM15, ENSG00000256902, GCNT2, OGFOD3, FIBCD1, CAPN9, AC133552.5, ELF3, ENSG00000256925, KCNH6, SMPD2, STAT6, MBTPS1, SHKBP1, IGFL2, PPP1R14D, SRPRB, RTEL1-TNFRSF6B, ENSG00000228146,
AC116036.2, FTH1P6, ENSG00000224806, ENSG00000218868, TRIM54, MDGA1, AL590822.2, PLA2G6, RIC8A, TRAPPC9, MIR34AHG, PEPD, ENSG00000226986, KCNJ9, PCBP3, SLC38A8, WRAP53, DNAH17, TRGV8, ENSG00000233008, LCE1D, POLD3, ATG9B, EPPK1, SVOP,
TGFB1, KCNIP3, ENSG00000270614, ADCY8, ENSG00000234922, AC006487.2, FAT3, CYP4F12, ENSG00000277553, ST13, HNRNPH3, BIVM, ALDH1L1, SLC30A7, GALNS, TRBV7-9, ZDHHC8BP, ENSG00000230005, LINC01606, NRXN1, ZNF598, GCN1, TBC1D17, MFSD11, RPH3AL,
TRIM5, WDSUB1, NDUFS7, DIRAS1, SPECC1, LINC02682, AC078776.1, BLCAP, SEC14L6, ENSG00000248121, SLC22A2, RBFOX1, SH2D3C, TOP1MT, ENSG00000271525, CDC42BPG, GNAS-AS1, AC092802.2, RUVBL2, ANKHD1-DT, TIAM1, ENSG00000234043, TBCD, RBM44, DDR1,
CD164, SIGIRR, DAAM2-AS1, ENSG00000258754, PPP1R16A, ADAD1, ENSG00000236894, CLN8-AS1, RNASEH2C, MEIS1, RNH1, CHODL, DRC5, ACY3, RAX, PRKCD, TYK2, CCL15, AC012358.3, CLPS, ENSG00000232725, FBXL18, EVI5L, ENSG00000218018, PFKP,
PAQR6, ENSG00000237130, SBSPON, ENSG00000256464, CTBP2P4, NTRK3, CIDEC, OBSCN, CXCL2, HPCAL1, PRORSD1P, CDC20, NHERF1, MISP, PILRB, MN1, PLPPR3, NCOR2, TRGV1, ENSG00000226057, LOC124902723, RPL37A, AKT1S1, ENSG00000274245, ENSG00000276388,
SNORD115-23, U2AF2, SLC51A, TFDP2, AL359317.1, LIMD1, RNA5SP85, PIK3R1, SH3PXD2A, PLAAT5, GNAL, ARAP1, MYO1F, CARM1, STK11IP, LRRK1, ENTPD6, RMI2, MAB21L4, TMEM132D-AS1, RNA5SP196, RGS12, NOTCH4, ATG13, LCN9,
CLTA, USHBP1, EYA2, LINC02611, NFATC1, LCE3A, ENSG00000226557, SIRAL2, KARS1P2, GAK, MIR4436A, POR, ENSG00000256007, PRRT1, ADCY7, AC012363.2, ENSG00000227910, ENSG00000231243, FBXO15, ASPSCR1, NR4A1, CABP1, SLC7A6, ADAM12, PRKCH,
SLC26A10P, ADCY3, RWDD2A, BCL3, PDGFRB, AC104794.4, URGCP, TEP1, NUDT22, ENSG00000231668, ENSG00000145075, ENTPD2, KRT5, WSCD1, GALNT6, ENSG00000267436, GLCCI1, ABR, SART1, PRMT3, SLCO2A1, PARVG, ENSG00000260403, AP2A2, LINC02357,
ADH5, AC018558.2, CLCN7, NDRG4, CARD9, ENSG00000279446, ENSG00000251112, PARP10, CCDC81, CHRNA2, GHRHR, KHNYN, GALNT7, AC064874.1, PCBP4, NISCH, MVP, ENSG00000254966, AC093459.1, ENSG00000251107, LINC01565, LMF1, RHBDD2, MBD1, LOC100507053,
MICU2, KRTAP12-5P, DENND5A, ENSG00000280238, LINC02882, SAXO4, ACOX3, CAMSAP1, ARMC5, AP001062.3, LOC100133225, TP53AIP1, MCAM, CSAD, RBCK1, ENSG00000229081, ENSG00000258675, KIR3DL3, ENSG00000219891, DLEC1, WBP2NL, BMAL1, AL583722.3, ABCA2, RALBP1,
GGA3, OR4D2, USP20, AC108673.2, RNU6-921P, AC010422.2, AC099567.1, RNF220, PIK3R6, SMIM12, DOK3, ADAMTS18, ENSG00000266009, HS3ST4, KRT8, PCNT, AC124283.1, FLVCR2, ENSG00000235333, CNDP1, PRTN3, ENSG00000255309, ARL2, AC002398.2, SHISAL2A,
B4GALNT1, NEFHP2, SUGP1, NR2F1-AS1, TRPC6, RABEP2, SLC26A9, CECR2, ENSG00000235120, C16orf54, D2HGDH, BCR, FBXW4, ITPA, LINC00472, ZFP14, SSNA1, MIR3137, KLHDC4, PIP5K1C, PTPRF, PGK1, ENSG00000259695, CACFD1, NBEAP4,
POLG, AP5S1, ENSG00000248532, SDC3, POLR3E, HFM1, FAM178B, MGAT4C, LETM1P1, DLG5, NEK8, PAK1, FLNB, AC005394.1, CACTIN, LINC02420, TTC39A-AS1, ENSG00000276225, NELFCD, ENSG00000259675, ENSG00000230021, PNKP, ENSG00000246448, ENSG00000267336, Z82173.1,
MUS81, ENSG00000281873, ZSCAN29, FLYWCH1, ENSG00000270160, PRKCG, ADORA2A-AS1, FBXO24, GDNF, RAB11FIP4, AC012511.1, IQCE, NOVA2, LINC02609, PPP1R3B, ENSG00000227513, ABCC8, NAPRT, ENOSF1, CALN1, TMEM94, STAT5B, PACS2, TTC24, SUMF2,
FLJ16779, KRABD3, RRP1, AC022784.6, ENSG00000260472, PODN, KLK2, LRP1, DNAH9, AIM2, EMC1, ENSG00000255330, ZNF740, MIR4665, CTSL3P, DPY19L2P3, ENSG00000228141, CCNYL2, AL360181.2, AC092634.4, ENSG00000214455, LHX3, C20orf204, CLEC4OP, LOC102724323,
AKAP2, FES, LINC00567, RAB43, CHCHD2P5, TEX264, MAN2A2, AL513211.1, ENSG00000184188, LY6G5C, AC005387.2, AC003070.1, KCTD10, FRS2, SLC19A1, ENSG00000279179, HECTD3, LIG3, ENSG00000242686, PIDD1, DEPDC5, MYL5, LOC100420800, PLD3, LRCH3,
ENSG00000224334, LRIG1, HIKESHI, CHKA, CEACAM5, HPS1, MTND2P28, ENSG00000230849, TNKS2-DT, ENSG00000266120, ZNRF1, AC053503.4, ENSG00000251148, POLR3A, RYR3-DT, ZNF827, TLR4, BEST4, RPL31P2, ANKS1A, SPEG, ENSG00000234042, PIEZO1, CRHBP, ELAC2,
COG3, LINC02583, ENSG00000260340, ATAD3C, SH3BP2, MOB2, ATOSB, ABHD17A, TMEM178B, GAL3ST1, LINC02848, ENSG00000257126, AC008734.2, KIRREL3-AS3, ENSG00000230227, ENSG00000240063, SPTBN5, AL138966.2, ENSG00000263453, TGFA, PRLHR, H3-4, GPR132, AC002401.1, RUFY1,
MSRB3, PLA2G4B, IGSF9B, CEP72, ENSG00000225028, MYO9B, LINC01815, CAPN1, CSGALNACT1, SCRIB, TMEM255B, AC025283.2, RGL2, TNS1, ENSG00000257808, LEKR1, CXXC5, GCK, RNA5SP215, TPRG1, RNA5SP452, LOC389602, PLEKHG3, ZNF556, ALDH1A3,
CADM2, HMCN2, SUPT5H, HPSE2, MGST3, Y_RNA, DUSP22, ARHGAP22, MAN2C1, IPO4, OSBPL5, ENSG00000224669, IGHD1-1, RECQL4, RAPGEF3, MTA1, ENSG00000234620, TPD52L3, ENSG00000254328, MUC20, KRT79, HNRNPM, TNFAIP3, WDFY4, ENSG00000255054,
AC008443.4, SEPTIN9, MIR496, PWWP3A, ENSG00000231793, CAPN14, OSBP2, UGT3A2, ARHGEF2, PCDHGA8, SLC9A2, DCK, SEZ6, PES1, ENSG00000223403, DMGDH, EML6, AC106886.3, ATP6V1B1, LAMC2, ALG9, CNNM3, EIF3B, CSNK1G2, TBC1D8,
ALMS1, PRR5L, IGHJ6, SPTSSB, NEK2, PRKCB, TIMM21, MIR6879, ACSF3, AP001062.1, P4HTM, SMIM24, ABLIM2, TP53TG3GP, ENSG00000230658, EPHX1, AC027031.2, SH3PXD2B, DAP3, TC2N, CYMP-AS1, ENSG00000278531, DPEP1, ENSG00000251624, LOC124904403,
LOC105370792, ARRB1, CPSF4L, ENSG00000237276, VPS51, AC010463.2, TPPP3, FANCD2OS, DENND1C, BTBD2, TMEM26, PAEPP1, ENSG00000216687, ZDHHC3, RANBP3, PPP2R1A, NPM2, RNF40, TPM1, LENEP, FAM217B, CEACAM21, PIP5KL1, AOC1, DNAI3,
JAKMIP1, NAT16, P3H4, PSD4, ENSG00000249307, BEGAIN, ENSG00000231100, AC009041.1, SFXN5, ENSG00000233038, AC010536.2, ENSG00000275944, FBN3, FAIM2, LINC02644, ENSG00000276722, IGHJ5, ABCA7, EEF2KMT, PGLYRP2, GLYATL1, MYOM2, ENSG00000250243, AGPAT3, CDKN1A,
NEURL4, ENSG00000271138, AC100786.2, GFI1, BPI, DAZAP1, BDKRB1, KRT17P3, ENSG00000270441, GID4, PHF8, PFKFB2, SSBP3P5, ENSG00000235563, CACNA1A, MYH11, AC002511.1, STARD3, ENSG00000237099, NPHP4, MTHFSD, AC107294.3, AC007333.1, ZNF574, NME9,
PGD, KSR1, CTC1, RPF2, SSUH2, ITM2C, LOC100130612, AC104187.1, COL20A1, GRM6, H2AC13, NCKAP5, SIGLEC9, TSPAN32, CHEK2P2, ELMOD3, EXTL2, MLC1, ENSG00000233455, CEP250, MAP1S, WIPF1, ZEB2, PTGFR, TM4SF19,
CYP2D6, AMPD3, NFIB, LINC01837, AD000671.3, LOC284798, ELAVL3, ENSG00000204429, PCNX1, NEU4, TERF1, AC131009.3, DYNC1H1, KAT5, LRRC1, STPG1, CCDC39-AS1, MAPK12, LMTK1, SLCO4A1, HSF4, AC021594.2, STRA6, CEACAM7, HLA-B,
ITGB4, SLC2A8, ENSG00000255182, CPA1, TTC34, TMEM101, ENSG00000223436, ENGASE, AC008555.3, PDE7B-AS1, SARM1, AC120498.8, TRMT2A, PFN1, AQP5-AS1, ENSG00000250105, GTF3C2-AS1, TMEM109, CABIN1, AL451007.2, MFHAS1, NPRL3, SLC38A1, CROCC, ENSG00000279480,
AL121901.1, TRPV4, TNK2, RPL37A-DT, ZNF276, GMDS-DT, LOC124900242, KLHL17, IFRD2, PARVA, C11orf98P3, DEGS2, GON4L, SNORA52, ENSG00000229086, CCDC57, CAMKK2, MAGOH, SYTL1, LOC105372441, LINC00841, NIFKP1, GLIPR2, ENSG00000226933, MTDHP2,
ENSG00000272381, STMN3, CRB3P1, UBE2J2, AHNAK2, FOXN3, PPP1R27, ENSG00000278922, ENSG00000263963, LRRC32, OLFM2, BCL7B, DEF8, CEP170B, ENO3, HYAL2, AC090907.1, AC129510.1, GREP1, CALCOCO2, PYDC1, ENSG00000276859, AC018761.4, ADAMTS12, THPO,
ENSG00000255257, ENSG00000279262, THOP1, UCK1, ARHGEF1, MSN, NEB, MUC17, SLC38A10, LINC02641, ENSG00000258036, ENSG00000220267, FLOT2, DHRS11, AL096828.1, MIR9-1HG, ZSWIM8, BSN, VCF1, PLPP3, KIF19, FBXO17, ENSG00000279592, KRT73-AS1, ENSG00000176912,
ENSG00000226074, LINC01961, GGCTP1, HIP1R, ARHGEF12, ENSG00000279339, ADA2, TEAD2, SLC15A1, NDUFV2P1, ANKH, RHBDF1, NKAIN1, ACOX2, AC130371.1, MOG, BCAS3, IL12B, EIF2AP4, C1QC, ENSG00000215765, ZNF439, LOC124909376, MIR623, GTPBP1,
TEX14BP, ESPL1, ZNF320, MIR1226, RAB35, AC022726.2, RECQL5, TRIM3, MBP, AUP1, TSSK5P, PHLDB3, KRT4, SPSB4, DEFA7P, RTEL1, SEC61G-DT, ERBB2, PITPNM1, RPL37P20, POLK, ZNF619, FRS3, EFR3A, MIR4300HG,
SIPA1, FLNB-AS1, MTNAP1, MIR6798, EPS8L3, TERB1, AL359711.2, PPM1H, CROCCP2, PCED1CP, RPS6P23, ENSG00000213087, LOC284788, SNORD115-8, MAP3K11, SH3GLB2, ST14, ENSG00000235363, ARHGAP40, ENSG00000222449, PLAAT3, PASK, CDIP1, TBC1D29P, PDYN,
ENSG00000255111, ANK1, ENSG00000259996, C1orf167, PTPRD, LINC02980, ABCC11, GLP2R, RPAP2, SLC9A1, AC073094.1, EPB42, CTNNB1, XRCC3, ENSG00000231466, ENSG00000268222, LIPT2, ATP6V0A4, GAD1, AC245519.1, RETREG1, LIPE, CCL26, BEAN1-AS1, AC008870.2,
ENSG00000225580, ZNF469, CARMIL2P1, NRXN1-DT, SRRM3, PANX3, ENSG00000227758, SARS1, AL645608.4, ADGRG1, CHRNG, SH3BGRL3, SLC35G1, VAT1, AL645608.7, SMOC1, NFKBIA, ENSG00000259319, LRG1, LOC101928053, SF3A1, ENSG00000259555, MYO7B, F10-AS1, MTND1P26,
ENSG00000186047, LRWD1, ENSG00000279790, ENSG00000231588, TCAIM, TEX29, PCNPP2, ENSG00000235105, ENSG00000267881, MIR135A1, PPP2R3B, IL5, LETM1, CHFR, ENSG00000280412, DCAF8, RIPK3, MPPE1, FADS6, ARHGAP27, ENSG00000250900, AMPH, UPK1A, AP001007.2, AP002761.4,
MIR7843, CIZ1, HRAS, TNK1, TGS1, ENSG00000260572, SPAG5, PSMF1, GPR78, RAB26, SYN3, SPATA33, ASCC1, PIGG, CU104787.1, MED15, FBLN2, WT1, TTC13, ATP2C2, SOX10, NOTCH1, ENSG00000215440, AC107373.2, C5orf63,
USP38, DMAP1, MCRIP1, RPS2P53, SLC6A16, ENSG00000229360, CD33, STARD10, WNT5A, NYAP1, CROCCP3, GSDMB, CYP4F22, BRPF3, PIK3R5, EPHA10, MRO, LILRB2, ABTB3, STPG3-AS1, PRR14, ENSG00000262352, HIRIP3, ENSG00000203435, SORCS2,
LDLRAD4, KALRN, TKT, CYTL1, AC120498.6, GPR162, ENSG00000279976, FAM53B, HDAC5, SH3TC1, NPL, PKP4, NRXN3, FLNA, MAD1L1, VDR, RERE, FARP1, ENSG00000230834, PIK3R2, AL022322.2, SYCP2, BEAN1, EIF4G2, FJX1,
ENSG00000232202, SNORD48, ATP1A2, ZDHHC1P1, SLC6A1-AS1, THAP3P1, ENSG00000259725, CRISPLD2, STH, CINP, CBX7, RIPOR1, MIR100HG, ENSG00000258973, BX072579.2, ENSG00000279813, LINC01273, AGAP1, CD247, DUX4L45, SELENBP1, RAPH1, GAS2L1P2, ENSG00000004866, TBC1D31,
ACSL6-AS1, DPP9
